Organism: Rattus norvegicus
Source: miEAA, KEGG mature

microRNAs (12):
- rno-miR-124-3p
- rno-miR-133a-5p
- rno-miR-141-3p
- rno-miR-146a-5p
- rno-miR-200a-3p
- rno-miR-203a-3p
- rno-miR-214-3p
- rno-miR-290
- rno-miR-29a-3p
- rno-miR-320-3p
- rno-miR-34a-5p
- rno-miR-378a-3p

microRNA set: Adherens junction
